receptor tyrosine kinase-like orphan receptor binding
Homo sapiens, Gene Ontology annotations

Binding to a receptor tyrosine kinase-like orphan receptor (Ror).

Identifier: GO:0005115
Parent terms: is a signaling receptor binding
Aspect: molecular function
Evidence codes: IPI physical interaction

Genes annotated directly (1):
- WNT5A (Wnt family member 5A): enables, IPI with ROR1 PMID:18287027
